Relations of Homo sapiens SHOX2 in MSigDB transcription factor motif sets, through Pathway Commons

SHOX2 has its expression controlled by ATP12A; CBFA2T2; CBFA2T3; CEBPA; FOXD1; FOXF2; FOXI1; FOXO3; FOXO4; HOXA3; HOXA4; JUN; LEF1; LHX3; MEF2A; MEIS1; MSX1; MYOD1; NF1; NR3C1; PITX2; POU2F1; PRRX2; RELA; REPIN1.
SHOX2 has its expression controlled by RUNX1; STAT3; STAT4; STAT6; TAL1; TCF3; TCF4; TFAP4; VDR; VSX1; ZBTB18; ZHX2.